# ubiquitin conjugating enzyme activity

Organism: Rattus norvegicus
Source: Gene Ontology annotations
Aspect: molecular function
Evidence codes: IBA biological aspect of ancestor; IEA electronic annotation; ISO sequence orthology; ISS sequence or structural similarity

Isoenergetic transfer of ubiquitin from one protein to another via the reaction X-ubiquitin + Y = Y-ubiquitin + X, where both the X-ubiquitin and Y-ubiquitin linkages are thioester bonds between the C-terminal glycine of ubiquitin and a sulfhydryl side group of a cysteine residue.

Genes annotated directly (9):
- Ube2u (ubiquitin conjugating enzyme E2 U): enables, IBA
- Ube2v1 (ubiquitin conjugating enzyme E2 V1): contributes to, ISO
- Taf1 (TATA-box binding protein associated factor 1): enables, ISO
- Ube2v1l1 (ubiquitin conjugating enzyme E2 V1 like 1): contributes to, ISO
- LOC120099227 (ubiquitin-conjugating enzyme E2 D4-like): enables, IBA
- Aktip (AKT interacting protein): enables, IBA
- Ube2q2l (ubiquitin-conjugating enzyme E2Q family member 2-like): enables, IEA
- LOC100910895 (ubiquitin-conjugating enzyme E2 N-like): enables, IEA
- Ube2n (ubiquitin-conjugating enzyme E2N): contributes to, ISO | enables, IEA; ISS; IBA; ISO

Genes annotated directly: enables, IEA; ISO (7):
Ube2e2, Ube2q2, Ube2e1, Ube2j1, Ube2h, Ube2a, Ube2g2

Genes annotated directly: enables, IEA; IBA; ISO (14):
Ube2r2, Ube2e3, Cdc34, Ube2d2b, Ube2t, Ube2o, Ube2l3, Ube2c, Ube2s, Ube2z, Ube2j2, Ube2g1, Ube2q1, Birc6

Genes annotated directly: enables, IEA; ISS; IBA; ISO (5):
Ube2b Ube2d1 Ube2d2 Ube2d3 Ube2w

Genes annotated directly: enables, IEA; IBA (4):
Ube2d4l1, Ube2g1l1, Ube2k, Ube2l6

Identifier: GO:0061631
Parent terms: is a ubiquitin-protein transferase activity; is a ubiquitin-like protein conjugating enzyme activity
